GO term: non-tyrosine kinase fibroblast growth factor receptor activity
Species: Mus musculus
Database: Gene Ontology annotations
Description: Combining with fibroblast growth factor (FGF) and transmitting the signal from one side of the membrane to the other by a mechanism independent of tyrosine kinase activity.
Identifier: GO:0001571
Synonyms: non-tyrosine kinase FGF receptor activity; non-tyrosine kinase FGFR activity
Parent terms: is a transmembrane signaling receptor activity
Aspect: molecular function
Evidence codes: ISA sequence alignment

Genes annotated directly (1):
- Fgfrl1 (fibroblast growth factor receptor-like 1): enables, ISA PMID:11418238
